# UAUAAAG

Organism: Homo sapiens
Source: miEAA, miRBase Seed family mature

microRNAs (1):
- hsa-miR-340-5p
